Organism: Homo sapiens
Source: Harmonizome dataset CTD Gene-Chemical Interactions
Set type: chemical
Association: gene-chemical associations by manual literature curation
Measurement: association by literature curation

Genes (7):
- CD80 (CD80 molecule)
- CD86 (CD86 molecule)
- ICAM1 (intercellular adhesion molecule 1)
- IFNG (interferon gamma)
- IL1B (interleukin 1 beta)
- IL6 (interleukin 6)
- TNF (tumor necrosis factor)

Set: Clodronic Acid
Link: http://ctdbase.org/detail.go?type=chem&acc=D004002
